Organism: Homo sapiens
Source: miEAA, NPInter mature

microRNAs (1):
hsa-miR-1197

microRNA set: CTC-564N23.2
